GeneRIF Biological Term Annotations
Organism: Homo sapiens
Source: Harmonizome
Statements describing functions of genes distilled from biomedical publications

lipoid: CYP11A1, ECM1, STAR
t228: MAPK8, TNFSF13B
e25: NR0B2, TCF3
mir337: HOXB7, MIR337
wagr: BDNF, PAX6, PRRG4, WT1
diamide: SLC4A1, TAPBP
scc7: AGER, HMGB1
l15: IFIT1, RPL15
mir1382: MIR138-2, MIR148A, MIR488
wooly: DSP, LIPH, LPAR6
ska1ska2: SKA1, SKA2
gpx7: ERO1A, GPX7, PDIA2
  glutathione peroxidase 7.  (NCBI Entrez Gene Database, 2882)
thoracolumbar: EGR2, PDCD1
fasciculation: CNR1, FEZ1, GSK3B, KLC1, NBR1, SCOC
monohydrate: MECP2, S100A8, S100A9, SCP2, SPP1
latanoprost: MMP1, PTGFR, PTGS2
  A prostaglandin Falpha that is the isopropyl ester prodrug of latanoprost free acid. Used in the treatment of open-angle glaucoma and ocular hypertension. (Chemical Entities of Biological Interest Ontology, CHEBI_6384)
pfk: CAV1, FBP1, PFKM, PFKP
proscillaridin: TOP1, TOP2A
antimony: ABCC1, BRCA1
pi9: ALK, BCL2, CASP3, GZMB, SERPINB9
bloodcerebrospinal: ABCB1, ABCC1, CLDN3
microcytic: CAT, GLRX5, HAMP, SLC11A2, TF, TMPRSS6
nongonococcal: DEFB103B, DEFB4A
precapillary: NPPB, PRL
orofaciodigital: DDX59, OFD1, SCLT1, TBC1D32
picu: ADD1, ADRB1
ubx: ASPSCR1, FAF1, VCP
phenylethylamine: HTR2A, HTR2B, MAOB
rhoj: ARHGEF15, CDC42, RHOJ
  ras homolog family member J. This gene encodes one of the many small GTP-binding proteins in the Rho family shown to be associated with focal adhesions in endothelial cells (PMID: 21148427, 22103495). The encoded protein is activated by vascular endothelial growth factor and may regulate angiogenesis. [provided by RefSeq, Dec 2011] (NCBI Entrez Gene Database, 57381)
ehec: CTTN, IL1B, IQGAP1, NLRP3
